# Primary familial brain calcification

Organism: Homo sapiens
Source: DisGeNET, all sources
Class: Congenital Abnormality

Score 0.3 or more (1):
MYORG

Score 0.1 to 0.3 (4):
PDGFRB, SLC20A2, PDGFB, XPR1

Score below 0.1, mostly text-mined (6):
- GJA1 (gap junction protein alpha 1)
- MIA2 (MIA SH3 domain ER export factor 2)
- SLC6A3 (solute carrier family 6 member 3)
- SLC20A2 (solute carrier family 20 member 2)
- JAM2 (junctional adhesion molecule 2)
- SPX (spexin hormone)

UMLS: C4324314
